Organism: Homo sapiens
Source: ChEA3 tissue library, urinary
Content: genes co-expressed with the factor in samples of this tissue

Co-expressed genes (300):
SINHCAF, HMGB1, EXTL2, IFT52, SMARCA1, NAP1L1, RSL24D1, MOB4, RPL22, INPP5F, MORF4L1, FZD7, PSIP1, UNC5D, SLC39A10, TAF7, TMSB15A, H3-3A, MSANTD3-TMEFF1, HNRNPA1, SMARCE1, SEPHS1, HEPH, SUMO1, NAP1L3,
UBE2E3, COMMD10, HMGN3, GPX7, CAAP1, SEPTIN7, POLR2M, ZNF300, CBX3, GLT1D1, RPL7, BNIP3P9, PCNP, ZFAND6, UBTD2, LSM14A, TERF1, NUDT21, CD24, STMN1, AP1S2, LRRN1, ARL1, EIF3E, MAGEF1,
CRABP1, MFF, GDI2, KYAT3, OCIAD1, COMMD2, HAUS1, CWC27, ORMDL1, TCEA1, MRPL50, TSLIG3B, GRID2, EID1, PTMA, PFN2, LANCL1, SALL2, NREP, SKP1, GMCL1, CWC22, RASL11B, PHC1, LRRCC1,
SEC11A, TDRP, TRIM71, UGP2, NUP54, FERMT2, JPH4, OSTC, BEX1, CFAP95, ETV1, CASD1, CBX1, PAIP1, ACP1, EIF3M, CNOT7, SCG5, CEBPZ, MTA3, RPS27A, HAPLN4, CENPVL1, RP11-141O19.1, VASH2,
SET, HNRNPDL, RTRAF, MEST, BBS10, L1TD1, PFDN4, RPL17, MAGEL2, LHFPL1, NKAIN1, NLGN4X, MLF1, PAPSS1, PRKRA, ARMCX2, COL26A1, CNMD, ELMOD2, THYN1, ATF1, MYEF2, HNRNPLL, XRCC5, IGSF1,
GPC3, HPF1, CD200, PNMA8A, NSA2, CRIPTO, PDYN, ETAA1, CEP57, FXR1, PSMA2, GPBP1, GUCY1B1, ZNF663P, UBE2N, PJA1, FGFBP3, TMEM167A, LCMT1, ZMAT4, ZCCHC10, SRP9, TSN, RP11-572P18.1, RPS23,
DYNC1I2, DNAAF2, RP11-359E7.3, CHRNA9, TMEM126B, CGGBP1, RPL15, SNRPB2, HNRNPK, ENOPH1, DKKL1, KLHL23, OARD1, HSP90AB1, C11orf58, ARL14EP, NLN, RAD21, HSDL1, DPP10, GPM6B, IGF2BP3, EIF3H, CCNB1IP1, MSH2,
GYG2, USP44, GABRA5, IFTAP, NIPSNAP2, PROKR1, HNRNPH3, IMPACT, C1orf94, LIN28A, DPY30, ZNF22, ADH5, TIGD7, SOX2, EIF3L, SLC7A3, NDN, RP5-1155K23.4, DARS1, ANP32E, NUFIP1, CCNG1, SLC71A1, TAF9B,
ADGRL2, RMI1, SYT1, TSPAN2, GSPT2, AASS, ZC4H2, GUCA1A, HMGN1, SNRPN, EFNB3, CRIPTOP7, GULP1, LSM5, NDUFA5, SMIM20, DNALI1, THNSL1, EIF1B, ARL3, PNRC2, RIT2, RAB5A, MTX2, BUD13,
ATP8A2, ZCRB1, CDO1, GET1P1, BRINP1, NUDT10, MICU2, ACTL6A, RPL26, SSB, RP11-486M3.3, SUB1, PMEL, NUDCD1, HES3, CFDP1, PTN, GPX8, RPS3A, RPL9P8, SAP18, VRTN, PCDHB15, CTPS2, DDX1,
EFHC2, DPPA5, VAT1L, HDHD2, CYP2A13, GLT8D1, ZNF770, MEAF6, ENY2, LARP7, CNTNAP2, ROBO2, CEP20, ZIK1, ANOS1, DNMT3B, SCOC, EEF1AKMT2, ZC2HC1A, GSTA4, RWDD4, OTX2, NUCKS1, RCOR2, NANOGP8,
POLR3G, KRCC1, CTBP2, EEF1E1, SARNP, RP11-640N20.6, DCPH1, MRPS35, RP11-350D17.3, SELENOV, CA11, UBLCP1, SMARCAD1, C5orf47, ITM2C, NASP, FAM131B, SYF2, MNS1, SVBP, UCMA, CADM1, IL17RD, GPR176, POLR2K

Transcription factor: NFYB (nuclear transcription factor Y subunit beta)
